Myeloid Leukemia
Homo sapiens, DisGeNET, curated associations

UMLS: C0023470
Class: Neoplastic Process

Associated genes (18):
- MECOM (MDS1 and EVI1 complex locus): score 0.40; CTD; 1 papers
- KMT2A (lysine methyltransferase 2A): score 0.40; CTD; 2 papers
- SETBP1 (SET binding protein 1): score 0.40; CTD; 1 papers
- VEGFA (vascular endothelial growth factor A): score 0.34; CTD; 1 papers
- NQO1 (NAD(P)H quinone dehydrogenase 1): score 0.32; CTD; 1 papers
- SPI1 (Spi-1 proto-oncogene): score 0.32; CTD; 1 papers
- HDAC2 (histone deacetylase 2): score 0.31; CTD; 1 papers
- AGO2 (argonaute RISC catalytic component 2): score 0.31; CTD; 1 papers
- KMT2E (lysine methyltransferase 2E (inactive)): score 0.31; CTD; 1 papers
- RAD21 (RAD21 cohesin complex component): score 0.30; CTD; 1 papers
- SMARCD2 (SWI/SNF related BAF chromatin remodeling complex subunit D2): score 0.30; CTD; 1 papers
- PRDX2 (peroxiredoxin 2): score 0.30; CTD; 1 papers
- TOP2B (DNA topoisomerase II beta): score 0.30; CTD; 1 papers
- SMC1A (structural maintenance of chromosomes 1A): score 0.30; CTD; 1 papers
- SMC3 (structural maintenance of chromosomes 3): score 0.30; CTD; 1 papers
- STAG2 (STAG2 cohesin complex component): score 0.30; CTD; 1 papers
- GSKIP (GSK3B interacting protein): score 0.30; CTD; 1 papers
- ATG2B (autophagy related 2B): score 0.30; CTD; 1 papers
